GO term: SRP-dependent cotranslational protein targeting to membrane
Species: Mus musculus
Database: Gene Ontology annotations
Description: The targeting of proteins to a membrane that occurs during translation and is dependent upon two key components, the signal-recognition particle (SRP) and the SRP receptor. SRP is a cytosolic particle that transiently binds to the endoplasmic reticulum (ER) signal sequence in a nascent protein, to the large ribosomal unit, and to the SRP receptor in the ER membrane.
Identifier: GO:0006614
Synonyms: SRP-dependent cotranslational membrane targeting; SRP-dependent cotranslational protein-membrane targeting
Parent terms: is a cotranslational protein targeting to membrane; is a protein targeting to ER
Child terms with annotated genes: SRP-dependent cotranslational protein targeting to membrane, translocation (11); SRP-dependent cotranslational protein targeting to membrane, signal sequence recognition (19)
Aspect: biological process
Evidence codes: IBA biological aspect of ancestor; IEA electronic annotation; IMP mutant phenotype; ISA sequence alignment; ISO sequence orthology

Genes annotated directly (6):
- Sec61a1 (SEC61 translocon subunit alpha 1): acts upstream of or within, ISO PMID:22375059
- Sec63 (SEC63 homolog, protein translocation regulator): acts upstream of or within, IMP PMID:22375059; ISO PMID:22375059 | involved in, IBA; IEA
- Srp54a (signal recognition particle 54A): acts upstream of or within, ISO | involved in, IEA
- Srp68 (signal recognition particle 68): involved in, IEA; IBA
- Srp72 (signal recognition particle 72): acts upstream of or within, ISA PMID:9857079 | involved in, IEA; IBA
- Srp9 (signal recognition particle 9): involved in, IEA; IBA

Genes annotated directly: involved in, IEA (5):
- Srp14 (signal recognition particle 14)
- Srp19 (signal recognition particle 19)
- Srp54c (signal recognition particle 54C)
- Srpra (signal recognition particle receptor alpha)
- Ssr3 (signal sequence receptor, gamma)

Further genes annotated to more specific terms (24):
- Gm22567
- Gm22649
- Gm22701
- Gm22876
- Gm23153
- Gm24105 (predicted gene, 24105)
- Gm24514
- Gm24576 (predicted gene, 24576)
- Gm24809
- Gm24812
- Gm25072
- Gm25574
- Gm25687
- Gm25735
- Gm26461
- Rn7s6 (7S RNA 6)
- Sec61a2 (SEC61 translocon subunit alpha 2)
- Sec61b (SEC61 translocon subunit beta)
- Sec61g (SEC61 translocon subunit gamma)
- Srprb (signal recognition particle receptor, B subunit)
- Tram1 (translocating chain-associating membrane protein 1)
- Tram1l1 (translocation associated membrane protein 1-like 1)
- Tram2 (translocating chain-associating membrane protein 2)
- Zfand2b (zinc finger, AN1 type domain 2B)
